GO term: cellular response to nitric oxide
Species: Escherichia coli K-12
Database: Gene Ontology annotations
Description: Any process that results in a change in state or activity of a cell (in terms of movement, secretion, enzyme production, gene expression, etc.) as a result of a nitric oxide stimulus.
Identifier: GO:0071732
Parent terms: is a response to nitric oxide; is a cellular response to oxygen-containing compound; is a cellular response to reactive nitrogen species
Aspect: biological process
Evidence codes: IEP expression pattern

Genes annotated directly (1):
- norW (NADH:flavorubredoxin reductase): acts upstream of or within, IEP PMID:12529359
